Organism: Caenorhabditis elegans
Source: Alliance of Genome Resources disease annotations
Evidence codes: IEA electronic annotation

Associated genes (3):
- elt-2 (Transcription factor elt-2): implicated via orthology, IEA based on GATA5 (Hsa)
- sec-10 (Exocyst complex component 5): implicated via orthology, IEA based on exoc5 (Dre)
- elt-4 (putative transcription factor elt-4): implicated via orthology, IEA based on GATA5 (Hsa)

Further genes annotated to more specific terms (13):
zmp-5 ifa-1 ifb-2 ifa-3 mua-6 tag-68 ceh-28 lmn-1 enpp-1 ifc-1 lin-12 glp-1 C27A7.3

Disease: bicuspid aortic valve disease
An aortic valve disease that is characterized by the presence of abnormal two-leaflet aortic valve in at least 2 first-degree relatives.
Identifier: DOID:0080332
Synonyms: BAV; bicuspid aortic valve; familial bicuspid aortic valve
Parent terms: is a aortic valve disease
Child terms with annotated genes: aortic valve disease 1 (4); aortic valve disease 2 (9)
